Megakaryocyte, Subcutaneous adipose tissue
Mus musculus, CellMarker 2.0

Cell Ontology: CL:0000556
Papers: Asc-1 regulates white versus beige adipocyte fate in a subcutaneous stromal cell population. Nature communications 2021 (PMID 33707431)
Tissue: Subcutaneous adipose tissue
Condition: normal

Marker genes (1):
- Ppbp (pro-platelet basic protein): experiment (PMID 33707431)
